Organism: Rattus norvegicus
Source: Reactome, Enrichment Map gene sets
Note: members projected from human orthologs

Genes (35):
Acaa2, Acad11, Acadl, Acadm, Acads, Acadvl, Acbd6, Acot1, Acot11, Acot12, Acot13, Acot2, Acot3, Acot5, Acot7, Acot9, Acsf2, Dbi, Decr1, Echs1, Eci1, Hadh, Hadha, Hadhb, Mcat,
Mcee, Mecr, Mmaa, Mmut, Ndufab1, Pcca, Pccb, Pctp, Them4, Them5

Pathway: Mitochondrial Fatty Acid Beta-Oxidation
Identifier: R-RNO-77289.1
